# ZNF804B (zinc finger protein 804B)

Organism: Homo sapiens
Source: ChEA3 tissue library, circulatory
Content: genes co-expressed with the factor in samples of this tissue

Co-expressed genes (300):
PCDH17, ALDH3A1, EMID1, JPH4, ST8SIA6, LPAR5, SLC6A6, MTND6P22, OR5AK2, ATP2A3, GAPDHP46, EIF4BP2, APOBEC1, CACNA1I, AL772307.1, SLC10A6, TSPAN11, SOX2, RPL5P27, CIMAP3, AC007568.1, RPL29P7, UGT1A11P, MTND6P4, BDH2P1,
RPL23AP63, CTD-2020P22.1, FXYD6, OR7E109P, RP11-476B13.2, CSNK1A1L, EEF1GP3, TPT1P12, RP11-568J23.1, RPS2P35, GAPDHP25, RP11-706O15.8, RPL18P11, KCTD12, ZNF718, ABCD1P3, ADA2, RP11-10D7.5, BNIP3P35, AC073464.11, FOXB1, FTH1P16, PDLIM1P1, TRIM39-RPP21, MTCO1P2,
RPL5P5, EEF1A1P29, BTF3P12, ITGB4, SOX13, GRIK5, HNRNPA1P65, EEF1A1P38, FTH1P1, STOM, EFCC1, TPT1P11, SLC5A10, RP11-158O16.1, RPL19P20, ZFP36L1, RP11-219G10.1, RP11-296A18.5, LYPLA1P1, RPL18AP14, MORF4L1P6, HNRNPA1P34, EEF1A1P28, EEF1A1P12, RPL7P5,
DEGS2, ENPP7P11, RPL15P4, EVL, EEF1A1P33, JAG2, DGKA, FKBP4P7, EEF1A1P19, NTSR2, AQP5, CPNE5, RP11-104D3.2, RPL13P, CEP126, CTB-49A3.1, PMCH, PGAM1P12, APCDD1, RP11-224P11.1, ATG16L2, FTH1P21, RP11-566F5.1, RP1-228H13.2, ARL5AP2,
SLC40A1, SLC6A6P1, RPL12P15, PPDPFL, EPAS1, RP11-520P18.1, TMC7, ADAMTS18, RP4-738P11.3, FIGNL2, GAPDHP72, RP11-771F20.1, SSTR4, RPL17P44, EEF1A1P25, KMT5AP1, CH507-210P18.3, TMEM256P1, ZNF733P, HSPA12B, CROT, CTC-281F24.2, SHANK3, CPLX1, PABPC1P10,
UBFD1P1, RP11-956J14.2, GS1-257G1.1, NFIB, REC8, AIF1L, RP11-459A10.1, EIF3LP3, RP11-432F4.2, MAN1C1, WDR45BP1, LL22NC03-22A12.9, HSPA8P20, MLLT6, RPL7AP7, BKGD, RP11-467H10.1, RPS14P4, AC068137.13, RP11-14C10.2, NAP1L4P3, NSUN7, MYRIP, RP11-334E6.2, RFK,
DENND5B, GAPDHP15, RPL7P26, IKBKB, ACTG1P15, RPL23AP51, VDAC2P3, RPSAP2, NACA2, SFPQP1, GIPC3, KBTBD6, RP11-112J1.1, RPL21P4, ACTG1P16, RCN1P1, RPS10P27, AL135787.1, DIP2A, RP11-452G18.1, RPL35AP35, RP3-419C19.2, CRACDL, RP11-267D19.2, EIF4BP9,
OR5AK4P, CYYR1, GAPDHP67, FLI1, FOXN3P1, RPL7P59, RPS3AP22, AC092569.2, RP11-342F17.1, CTNNA1P1, HNRNPA1P56, RPLP0P2, RPSAP18, BCAM, EEF1A1P22, CUL1P1, RP11-700P18.2, RPL3P7, RP1-292B18.1, TLE3, RP5-984P4.1, ZKSCAN1, EEF1A1P34, RPS3AP9, PHF12,
HNRNPA1P21, LDB2, ANGPTL5, PLTP, MAGEB6B, RPL7P36, YBX1P6, AC000089.3, RPL5P30, NFIC, GOLGA8A, EEF1A1P24, RP11-685B14.1, GAPDHP69, HOXA10-HOXA9, FOXO6, CEP68, CNN2P8, OSTCP5, RP11-589F5.4, RPS2P2, RP11-277B15.1, LYVE1, DDX3P3, KRT18P44,
RPL36A-HNRNPH2, NR2F2, RPSAP75, ORAI2, ACAD11, RPS4XP22, RP5-1057J7.1, RP4-595K12.1, CTD-2013N17.1, DHH, RPL7P12, RP4-706A16.3, CTC-431G16.3, GAPDHP41, RPL7P33, RP11-1029M24.1, TKT, ACTN4P1, RPL13P12, RPL7AP6, THUMPD1P1, RPS2P48, BMF, GS1-184P14.2, IRAK4,
RPL21P9, NRP2, RPL31P1, CCDC69, MLXIP, SAP18P1, CTD-2315A10.2, RPL23AP57, RP13-88F20.1, RP11-183G22.1, GAPDHP63, EEF1A1P32, HOMER3, OLA1P1, RPL7P10, AC009414.1, PHF21A, HNRNPA1P12, ST3GAL2, EPB41L4A, MIMS3P, CNN2P4, RPSAP67, NOS3, PNISR,
EEF1A1P17, PDLIM1, LCORL, DOK3, SCX, LYN, NHSL2, TBL1Y, FCHO2, DCAF5, TXNIP, STARD8, AC016894.1, AP000281.1, C2CD2, AC019181.3, RFC1, HNRNPA1P52, CTB-50L17.2, ZNF90, HIP1, RPL5P18, SEC31B, RPL4P2, CICP24
